# inner limiting membrane

Organism: Danio rerio
Source: ZFIN single-gene phenotypes, by affected structure or process
Aspect: zebrafish anatomy

Membrane on the apical surface of the retina.  The retinal vasculature becomes adhered to the apical surface of the ILM by 30dpf.

Genes whose perturbation gives this phenotype (16):
- cadm1b (cell adhesion molecule 1b): (morphology) mi2001Tg + CRISPR1-cadm1b + CRISPR2-cadm1b ZDB-PUB-190330-8; (broken) mi2001Tg + CRISPR1-cadm1b + CRISPR2-cadm1b ZDB-PUB-190330-8
- cadm4 (cell adhesion molecule 4): (broken) mi2001Tg + CRISPR1-cadm4 + CRISPR2-cadm4 ZDB-PUB-190330-8; (morphology) mi2001Tg + CRISPR1-cadm4 + CRISPR2-cadm4 ZDB-PUB-190330-8
- mmp2 (matrix metallopeptidase 2): (morphology) mi2001Tg + CRISPR5-mmp2 + CRISPR6-mmp2 ZDB-PUB-190330-8; (broken) mi2001Tg + CRISPR5-mmp2 + CRISPR6-mmp2 ZDB-PUB-190330-8
- lamb2 (laminin subunit beta 2): (morphology) mi2001Tg + CRISPR1-lamb2 + CRISPR2-lamb2 ZDB-PUB-190330-8; (broken) mi2001Tg + CRISPR1-lamb2 + CRISPR2-lamb2 ZDB-PUB-190330-8
- nav1b (neuron navigator 1b): (broken) mi2001Tg + CRISPR1-nav1b + CRISPR2-nav1b ZDB-PUB-190330-8; (morphology) mi2001Tg + CRISPR1-nav1b + CRISPR2-nav1b ZDB-PUB-190330-8
- hepacama (hepatic and glial cell adhesion molecule a): (absent) hepacama<bcn1/bcn1> ZDB-PUB-191123-3
- nphs1 (NPHS1 adhesion molecule, nephrin): (morphology) mi2001Tg + CRISPR1-nphs1 + CRISPR2-nphs1 ZDB-PUB-190330-8
- f8 (coagulation factor VIII, procoagulant component): (broken) mi2001Tg + CRISPR1-f8 + CRISPR2-f8 ZDB-PUB-190330-8
- prmt6 (protein arginine methyltransferase 6): (morphology) mi2001Tg + CRISPR1-prmt6 + CRISPR2-prmt6 ZDB-PUB-190330-8
- pax2a (paired box 2a): (broken) mi2001Tg + CRISPR5-pax2a + CRISPR6-pax2a ZDB-PUB-190330-8
- seraf (Schwann cell-specific EGF-like repeat autocrine factor): (morphology) mi2001Tg + CRISPR1-seraf + CRISPR2-seraf ZDB-PUB-190330-8
- ptch1 (patched 1): (disorganized) ptch1<tj222/tj222> (AB) ZDB-PUB-091023-59; (broken) ptch1<tj222/tj222> (AB) ZDB-PUB-091023-59
- itgb1a (integrin subunit beta 1a): (broken) mi2001Tg + CRISPR1-itgb1a + CRISPR2-itgb1a ZDB-PUB-190330-8; (morphology) mi2001Tg + CRISPR1-itgb1a + CRISPR2-itgb1a ZDB-PUB-190330-8
- itga5 (integrin subunit alpha 5): (morphology) mi2001Tg + CRISPR1-itga5 + CRISPR2-itga5 ZDB-PUB-190330-8; (broken) mi2001Tg + CRISPR1-itga5 + CRISPR2-itga5 ZDB-PUB-190330-8
- mmp28 (matrix metallopeptidase 28): (morphology) mi2001Tg + CRISPR1-mmp28 + CRISPR2-mmp28 ZDB-PUB-190330-8
- cux2b (cut like homeobox 2b): (morphology) mi2001Tg + CRISPR1-cux2b + CRISPR2-cux2b ZDB-PUB-190330-8

Identifier: ZFA:0001029
Synonyms: ILM; inner limiting membranes
Parent terms: is a anatomical entity; is a acellular anatomical structure; part of retinal neural layer
